# peroxisomal membrane

Organism: Gallus gallus
Source: Gene Ontology annotations
Aspect: cellular component
Evidence codes: IBA biological aspect of ancestor; IEA electronic annotation; ISS sequence or structural similarity

The lipid bilayer surrounding a peroxisome.

Genes annotated directly (5):
- ABCD4 (ATP binding cassette subfamily D member 4): is active in, IBA
- FAR1 (fatty acyl-CoA reductase 1): is active in, IBA | located in, IEA; ISS
- PEX26 (peroxisomal biogenesis factor 26): is active in, IEA | located in, IEA
- PEX5 (peroxisomal biogenesis factor 5): is active in, IBA
- PEX5L (peroxisomal biogenesis factor 5 like): is active in, IBA

Genes annotated directly: is active in, IBA; IEA | located in, IEA (4):
- ABCD2 (ATP binding cassette subfamily D member 2)
- PEX10 (peroxisomal biogenesis factor 10)
- PEX6 (peroxisomal biogenesis factor 6)
- TRIM37 (tripartite motif containing 37)

Genes annotated directly: located in, IEA (16):
PEX2, DECR2, DFNB59, A0A8V0YI43, CAT, ACBD5, FAR2, NBR1, RAB8B, SYT7, PEX11B, AGPS, PEX3, ATAD1, HMGCR, DHRS7B

Genes annotated directly: is active in, IBA | located in, IEA (11):
FIS1 PEX16 SLC25A17 PEX11A PEX1 GNPAT PEX12 LOC107049500 PEX13 PXMP4 PEX14

Identifier: GO:0005778
Synonyms: peroxisome membrane
Parent terms: is a microbody membrane; part of peroxisome
